Organism: Homo sapiens
Source: Alliance of Genome Resources disease annotations
Evidence codes: IEA electronic annotation

Associated genes (1):
- POLE (DNA polymerase epsilon, catalytic subunit): implicated via orthology, IEA based on POL2 (Sce)

Further genes annotated to more specific terms (1):
MEN1

Disease: duodenum cancer
A small intestine cancer that is located in the beginning section of the small intestine.
Identifier: DOID:10021
Synonyms: cancer of duodenum; duodenal cancer
Parent terms: is a small intestine cancer; is a Duodenal Neoplasms
Child terms with annotated genes: duodenal gastrinoma (1)
